microRNA set: Tmed4
Species: Mus musculus
Database: miEAA, miRTarBase mature

microRNAs (1):
- mmu-miR-301b-3p
